GO Molecular Function Annotations 2025
Organism: Homo sapiens
Source: Harmonizome
curated annotations of genes with molecular functions

NAD(P)HX epimerase activity: NAXE, YJEFN3
lactose binding: LGALS1, LGALS12, LGALS16
  Interacting selectively and non-covalently with lactose, a disaccharide of glucose and galactose, the carbohydrate of milk. (Gene Ontology, GO_0030395)
thyroid-stimulating hormone receptor activity: PAX8, TSHR
  Combining with thyroid-stimulating hormone to initiate a change in cell activity. (Gene Ontology, GO_0004996)
alpha-aminoacyl-tRNA binding: GTPBP1, GTPBP2, NEMF
phosphothreonine residue binding: FBXW7, NEDD4, PDZD2
formate-tetrahydrofolate ligase activity: MTHFD1, MTHFD1L
  Catalysis of the reaction: ATP + formate + tetrahydrofolate = ADP + phosphate + 10-formyltetrahydrofolate. (Gene Ontology, GO_0004329)
substance P receptor activity: TACR1
  Combining with substance P, the peptide Arg-Pro-Lys-Pro-Gln-Gln-Phe-Phe-Gly-Leu-Met, to initiate a change in cell activity. (Gene Ontology, GO_0016496)
polyribonucleotide nucleotidyltransferase activity: PNPT1
  Catalysis of the reaction: ATP + RNA(n) = diphosphate + RNA(n+1). (Gene Ontology, GO_0004654)
complement component C3a receptor activity: C3AR1
  Combining with the C3a product of the complement cascade and transmitting the signal from one side of the membrane to the other to initiate a change in cell activity. (Gene Ontology, GO_0004876)
inositol 1,3,4,5 tetrakisphosphate binding: ADAP1, ADAP2, ASTN2, ITPR3, SYT2
  Interacting selectively and non-covalently with inositol 1,3,4,5 tetrakisphosphate. (Gene Ontology, GO_0043533)
corrinoid adenosyltransferase activity: MMAB
sphingomyelin transfer activity: PITPNB, PLTP
phosphatidylcholine floppase activity: ABCA1, ABCA7, ABCB1, ABCB4, ABCG1
interleukin-7 receptor activity: IL2RG, IL7R
  Combining with interleukin-7 and transmitting the signal from one side of the membrane to the other to initiate a change in cell activity. (Gene Ontology, GO_0004917)
amino-acid racemase activity: L3HYPDH, SDSL, SRR
  Catalysis of the reaction: an L-amino acid = a D-amino acid. (Gene Ontology, GO_0047661)
UFM1 ligase activity: UFL1
very-long-chain 3-oxoacyl-CoA reductase activity: HSD17B12
troponin C binding: TNNI3, TNNT2, TNNT3
  Interacting selectively and non-covalently with troponin C, the calcium-binding subunit of the troponin complex. (Gene Ontology, GO_0030172)
somatostatin receptor activity: SSTR1, SSTR2, SSTR4, SSTR5
  Combining with somatostatin to initiate a change in cell activity. Somatostatin is a peptide hormone that regulates the endocrine system by signaling via G-protein coupled somatostatin receptors. Somatostatin has two active forms produced by proteolytic cleavage: a 14 amino acid peptide (SST-14) and a 28 amino acid peptide (SST-28). (Gene Ontology, GO_0004994)
polymeric immunoglobulin binding: FCMR, PIGR
dermatan 4-sulfotransferase activity: CHST11, CHST13, CHST14, CHST8, CHST9
tubulin N-acetyltransferase activity: ATAT1
  Catalysis of the reaction: acetyl-CoA + (alpha-tubulin) L-lysine = CoA + (alpha-tubulin) N6-acetyl-L-lysine. (Gene Ontology, GO_0019799)
alpha-galactosidase activity: NAGA, NAT8
  Catalysis of the hydrolysis of terminal, non-reducing alpha-D-galactose residues in alpha-D-galactosides, including galactose oligosaccharides, galactomannans and galactohydrolase. (Gene Ontology, GO_0004557)
N-succinyltransferase activity: ALAS1, ALAS2
  Catalysis of the transfer of a succinyl group to a nitrogen atom on the acceptor molecule. (Gene Ontology, GO_0016749)
anandamide 8,9 epoxidase activity: CYP2B6, LOC107987479
nicotinamide-nucleotide adenylyltransferase activity: NMNAT1, NMNAT2, NMNAT3
  Catalysis of the reaction: ATP + nicotinamide nucleotide = diphosphate + NAD+. (Gene Ontology, GO_0000309)
tRNA (5-carboxymethyluridine(34)-5-O)-methyltransferase activity: ALKBH8, TRMT9B
glutamate-tRNA(Gln) ligase activity: EARS2
  Catalysis of the reaction: tRNA(Glx) + L-glutamate + ATP = glutamyl-tRNA(Glx) + diphosphate + AMP. (Gene Ontology, GO_0050561)
methylthioribulose 1-phosphate dehydratase activity: APIP
  Catalysis of the reaction: S-methyl-5-thio-D-ribulose 1-phosphate = 5-(methylthio)-2,3-dioxopentyl phosphate + H(2)O. (Gene Ontology, GO_0046570)
phytanoyl-CoA dioxygenase activity: PHYH
  Catalysis of the reaction: 2-oxoglutarate + O(2) + phytanoyl-CoA = 2-hydroxyphytanoyl-CoA + CO(2) + succinate. (Gene Ontology, GO_0048244)
